Organism: Homo sapiens
Source: DSigDB
Evidence: PubChem bioassay activity

Targets (1):
- NFE2L2 (NFE2 like bZIP transcription factor 2): Potency 1000.0 uM

Compound: phenol
